Organism: Homo sapiens
Source: Harmonizome dataset Pathway Commons Protein-Protein Interactions
Set type: interacting protein
Association: protein-protein associations from low-throughput or high-throughput protein-protein interaction data
Measurement: association by data aggregation

Genes (459):
PTK2, SQOR, INSM1, RUNX2, H2AC4, ALPK3, TNS2, LRRK2, INPP5J, PREX2, TRRAP, DNM3, RAG1, SYNE1, PRR11, GABRR1, ABCB1, CLEC11A, ARG1, ARFGAP1, BRD10, TRABD2A, NAV3, DPM1, ARHGAP20,
NPTX2, DNM2, PIK3C2A, AIFM2, FZD10, LCN12, GRB2, USP10, HCFC2, CYBA, RAB11FIP5, ATM, MAP3K5, RPS16, PPA2, TUBA4A, IRS2, PIK3R1, BAG3, CSF1, RBFOX2, NISCH, CCM2L, VAV3, PTBP1,
RPS27L, PFDN2, LOX, UBC, IL1B, PDS5B, MAP7D1, SH2D5, PKM, RPL26L1, RRM1, ADAMTS20, KIAA0319, PHF20, TMPRSS11A, TAF2, ABCA9, ACACB, USP48, SBNO2, LIMS1, ASAP1, DUSP15, BPTF, PRKAR1B,
CAVIN3, PIK3C2G, NOMO2, MAP3K7, FLNA, GAB2, DIP2B, TUFM, WDR44, SAMD9L, MCM4, YWHAQ, H1-1, MTRF1, PIP4K2A, XKRX, SNX19, PITX2, RPS21, WAS, SMYD4, RPS2, TBL2, ARID5B, HUNK,
SH3RF1, GPR158, ST6GALNAC6, POLG, HOXB5, SMARCA5, PPM1B, GAB1, FRMD6, IRS4, NPR1, PIK3R5, BICRA, MFHAS1, ZC3H18, RALGAPA1, DDX51, PCBP2, MAGI1, MAST4, ZAP70, YAF2, CSMD2, CENPV, ZNF740,
TNPO1, EXOSC1, AGK, NCKAP1, SGO2, CSRP1, SH3PXD2A, KMT2A, ELFN1, GTF3C4, PRKCQ, RBBP6, UBTF, SNRPD2, CNOT11, IMMT, NCOR1, SUCLG1, H3-3A, FZR1, RPP30, KANK2, QPCTL, IRS1, SHANK2,
FAF2, NFIL3, ROBO4, SH3PXD2B, EPS15L1, CHAF1B, EGFR, NUP98, CFL1, YWHAH, KALRN, TSG101, SERPINH1, ATP5PO, CFAP91, NCK1, PIK3R6, PALD1, CDC42EP1, TMEM131L, SIPA1L3, DNAH8, CDV3, IGF2BP2, FASTKD1,
GAREM2, MYO18A, CEP55, LRP1B, PSMC1, SOS2, CNOT4, TPP1, TAB1, MUC5AC, MIDEAS, NPC1L1, OTUD4, PTPN12, ETV6, GFPT1, TTYH2, DYNC1LI1, DYNLRB1, FOSL2, ITGAL, PIK3AP1, RADIL, HCK, NRDC,
HK1, IL16, CALD1, ADNP, DACT1, SLC25A10, OBSCN, TRPM1, GIT1, PPP1CA, MATN4, SUCLG2, HNRNPC, USP36, BRWD1, CALCOCO2, TNR, ELMO2, ACTC1, BAHCC1, SDF4, ACTA1, AGER, PTPRJ, MAX,
PIK3CA, PRRC2A, KLF10, GAREM1, LGALS1, PDLIM4, EVL, KIF20B, TRAP1, STAMBP, EP400, MRPL14, ZZEF1, FOXC2, WDFY3, PIK3R2, PPP1CC, ERP44, CRKL, TEX2, VASP, ATP6V1D, SPATA31H1, DHX58, SACS,
ERBIN, KIF12, PGD, PSMD2, PRG4, LBX2, APBB1, TENM2, TRAK1, MYCBP, MAP4K3, CSK, YWHAB, UQCRFS1, CTTN, PACSIN3, ZNF106, MAP1A, AJAP1, CIB1, CDC42, SNRPF, ODR4, RUNX1, YWHAE,
KCNG3, PRPF40A, RAD50, ASAP2, SH3KBP1, DIAPH1, SEC11C, MRTFA, FAU, PIP5K1B, DENND3, ACACA, SHE, PIK3CG, CYFIP2, CDC26, GEMIN5, DOCK5, SMC6, DDX47, MCF2L2, NAIP, ANLN, PIP4K2B, SETX,
HSPB1, AP4B1, ZNF703, TEC, CPSF2, CDK5RAP2, SLC25A6, CBLB, RBM10, FRMPD4, KHDRBS1, WDR77, MRGBP, EHHADH, NCOR2, PDHA2, SLC25A13, ZNF586, PHF6, FERMT3, WIPF2, HGS, ZBTB40, INPP5K, ARID4B,
FAM117B, MAP4K5, ACTG1, AHNAK2, CLSTN1, PACSIN1, ABI1, JUN, PPP2R3B, H2AZ1, XYLT1, CACNA1G, YWHAG, WWP2, CNTN5, AHNAK, RRP1B, DDX24, SHC1, PPIP5K2, HIRA, MYC, PTPN18, DOCK4, POP4,
AGPAT1, PSMA3, OPHN1, FANCM, PLEKHH1, C4A, SLAIN2, ARHGAP12, PADI2, GSK3B, RBM39, DNM1, PIK3CB, CBFB, HCLS1, FRS2, KIRREL1, CROCC, MED12L, ZBTB18, DENND6B, PPP5C, ZNF541, IGF2BP1, PTPN11,
H2BC14, PLCG1, FN1, ABCA1, WIPF3, PIP5K1C, ZC3H7B, UBA1, RBFA, BCR, KARS1, PLA2G4A, WASF2, SOS1, ZNF354B, SRGAP2, FGD6, SLC25A5, EPC1, WBP4, TDG, MIB1, SDHA, CBL, MAGEB10,
TPH1, RFX7, PIK3R3, ZFHX3, LGALS7B, ELAVL1, ABRA, SMTN, SIRPA, RIMS2, HOXA10, YWHAZ, CTBP1, ETV3, ATP5F1C, PSTPIP1, HSD17B4, ARAP1, MUC3A, UBA52, CTR9, PIK3C2B, PACSIN2, MYO1D, CKAP4,
RPRD2, PLOD2, INPPL1, PML, MAP3K1, CYP2U1, TUBB3, CD2AP, SNX18, MCTP2, ENAH, PIK3CD, ERRFI1, TUBB6, SYNJ1, BTK, FYN, ITSN2, INPP5D, HADHB, PSTPIP2, DNAJB12, POLR3A, TXN, HACD3,
LUZP1, WASL, DIRAS2, SPINDOC, BUB1, TNFRSF18, WDR6, PIP5K1A, CEP170

Gene list: WIPF1
WAS/WASL interacting protein family, member 1. This gene encodes a protein that plays an important role in the organization of the actin cytoskeleton. The encoded protein binds to a region of Wiskott-Aldrich syndrome protein that is frequently mutated in Wiskott-Aldrich syndrome, an X-linked recessive disorder. Impairment of the interaction between these two proteins may contribute to the disease. Two transcript variants encoding the same protein have been identified for this gene. [provided by RefSeq, Jul 2008] (NCBI Entrez Gene Database, 7456)
Link: http://www.ncbi.nlm.nih.gov/gene/7456
